NGFR (Homo sapiens): relations recorded in curated interaction databases

NGFR interacts with ANXA7 (IntAct/BioGRID) [PMID 21900206]; APP (IntAct/DIP/BioGRID) [PMID 19225519, 19334058, 19710315]; BACE1 (BioGRID) [PMID 28869759]; BEX1 (BioGRID/HPRD) [PMID 16498402]; BEX3 (IntAct/HPRD) [PMID 10764727, 17355907]; BFAR (BioGRID) [PMID 22566094]; BNIP3L (BioGRID) [PMID 27726026]; CAV1 (BioGRID/HPRD) [PMID 9867838]; CD80 (IntAct/BioGRID) [PMID 21982860]; CDKN1A (IntAct/BioGRID) [PMID 21900206]; CHUK (BioGRID) [PMID 12034707]; EGR1 (BioGRID) [PMID 18378044]; FSCN1 (BioGRID/HPRD) [PMID 12789270]; GRB2 (HPRD) [PMID 9368064]; H2AX (IntAct/BioGRID) [PMID 21900206]; HIPK2 (BioGRID) [PMID 18378044]; IKBKB (BioGRID) [PMID 12034707, 23017601]; IL2 (HPRD) [PMID 1316918]; IRAK1 (BioGRID) [PMID 12034707]; ITGA9 (BioGRID) [PMID 25748048]; KIDINS220 (BioGRID/HPRD) [PMID 11150334]; LINGO1 (BIND/IntAct/BioGRID/HPRD) [PMID 14966521, 20659559, 25666623]; MAG (HPRD) [PMID 12011108]; MAGED1 (BioGRID/HPRD) [PMID 10985348, 12716928, 21151024]; MAGEH1 (BioGRID/HPRD) [PMID 12414813, 21418516].
NGFR interacts with MAPK1 (HPRD) [PMID 8407983]; MAPK3 (HPRD) [PMID 8407983]; MDM2 (BioGRID) [PMID 27282385]; MYD88 (BioGRID) [PMID 12034707]; NDN (BioGRID/HPRD) [PMID 12414813, 12716928, 14593116]; NFKBIB (HPRD) [PMID 12034707]; NGF (BIND/IntAct/DIP/BioGRID/HPRD) [PMID 1372492, 1714587, 2172988, 3037029, 11729324, 14985763 and 1 more]; NSMCE3 (BioGRID) [PMID 14593116]; NTF3 (BioGRID) [PMID 21261755]; NTF4 (BIND/HPRD) [PMID 7541633, 15258592]; NTRK1 (DIP/BioGRID/HPRD) [PMID 7616616, 7836442, 9927421, 24333329, 25708205]; NTRK2 (BioGRID) [PMID 28821608]; NTRK3 (HPRD) [PMID 9927421]; PDLIM1 (BioGRID) [PMID 26119933]; POU4F2 (BioGRID) [PMID 18378044]; PRKACB (BioGRID) [PMID 12682012]; PTPN13 (HPRD) [PMID 10544233]; RANBP9 (BIND) [PMID 12963025]; RCC1 (IntAct/BioGRID) [PMID 21900206]; RIPK2 (BioGRID/HPRD) [PMID 11487608, 16498402]; RPN2 (IntAct/BioGRID) [PMID 21900206]; RTN4R (BIND/IntAct/BioGRID/HPRD) [PMID 12422217, 14966521, 15694321, 15953414, 25666623]; SALL2 (IntAct/BioGRID) [PMID 19131967]; SHC1 (BioGRID/HPRD) [PMID 7541035]; SIAH1 (BioGRID) [PMID 30081046].
NGFR interacts with SMN1 (IntAct/BioGRID) [PMID 21900206]; SMN2 (IntAct/BioGRID) [PMID 21900206]; SORCS2 (IntAct) [PMID 24908487]; SORCS3 (BioGRID) [PMID 35393432]; SORT1 (BIND/IntAct/BioGRID/HPRD) [PMID 14985763, 20159974, 21261755]; SPRED1 (IntAct) [PMID 32814053]; SQSTM1 (BioGRID) [PMID 12034707, 23017601]; STMN2 (IntAct/BioGRID) [PMID 21900206]; STUB1 (IntAct) [PMID 32814053]; TCF19 (BioGRID) [PMID 10485890]; TK1 (IntAct/BioGRID) [PMID 21900206]; TNFRSF21 (IntAct) [PMID 23559013]; TP53 (BioGRID) [PMID 27282385]; TRA2B (HPRD) [PMID 12604596]; TRADD (BIND/BioGRID/HPRD) [PMID 12604596]; TRAF1 (BioGRID) [PMID 10514511]; TRAF2 (BioGRID/HPRD) [PMID 10514511]; TRAF3 (BioGRID) [PMID 10514511]; TRAF4 (BioGRID/HPRD) [PMID 9626059, 10514511]; TRAF5 (BioGRID) [PMID 10514511]; TRAF6 (BioGRID/HPRD) [PMID 10514511, 14960584, 23017601]; TRIM37 (BioGRID) [PMID 11279055]; TSC1 (IntAct) [PMID 17355907]; TTR (IntAct/BioGRID) [PMID 21900206]; UFD1 (IntAct/BioGRID) [PMID 21900206].
NGFR interacts with ZNF274 (HPRD) [PMID 10545116].
NGFR is in a complex with LINGO1 (CORUM) [PMID 14966521]; NGF (CORUM) [PMID 14985763, 15131306]; NTF3 (CORUM) [PMID 18596692]; RTN4R (CORUM) [PMID 14966521]; SORT1 (CORUM) [PMID 14985763].